GO term: chloroplast (part 5 of 5)
Species: Arabidopsis thaliana
Database: Gene Ontology annotations
Description: A chlorophyll-containing plastid with thylakoids organized into grana and frets, or stroma thylakoids, and embedded in a stroma.
Identifier: GO:0009507
Parent terms: is a plastid
Child terms with annotated genes: chloroplast thylakoid (535); granum (3); chloroplast starch grain (6); chloroplast stroma (813); chloroplast envelope (719); magnesium chelatase complex (4); chloroplast isoamylase complex (1); TOC-TIC supercomplex I (3)
Aspect: cellular component
Evidence codes: HDA high-throughput direct assay; IBA biological aspect of ancestor; IC inferred by curator; IDA direct assay; IEA electronic annotation; IPI physical interaction; ISM sequence model; ISS sequence or structural similarity; NAS non-traceable author statement; RCA reviewed computational analysis; TAS traceable author statement

Genes annotated directly: located in, ISM, continued:
AT1G78890, AT1G79210, AT1G79260, AT1G79510, AT1G79630, AT1G80555, AT1G80620, AT1G80625, AT1G80640, AT1G80870, AT2G01300, AT2G01400, AT2G01480, AT2G01740, AT2G01900, AT2G02050, AT2G02061, AT2G02410, AT2G02730, AT2G02795, AT2G02880, AT2G03040, AT2G03130, AT2G03140, AT2G03420,
AT2G03750, AT2G03780, AT2G04066, AT2G04100, AT2G04360, AT2G04480, AT2G04515, AT2G04650, AT2G04790, AT2G04860, AT2G05140, AT2G05310, AT2G05410, AT2G05420, AT2G05590, AT2G05642, AT2G05810, AT2G06000, AT2G06090, AT2G06555, AT2G06645, AT2G07110, AT2G07140, AT2G07180, AT2G07360,
AT2G07565, AT2G07613, AT2G07633, AT2G07658, AT2G07661, AT2G07675, AT2G07689, AT2G07696, AT2G07707, AT2G07715, AT2G07725, AT2G07732, AT2G07785, AT2G07786, AT2G07806, AT2G12200, AT2G12280, AT2G13440, AT2G14247, AT2G14290, AT2G14692, AT2G14880, AT2G14910, AT2G14945, AT2G15029,
AT2G15300, AT2G15440, AT2G15980, AT2G16005, AT2G16200, AT2G16450, AT2G16460, AT2G16510, AT2G16520, AT2G16595, AT2G16660, AT2G16880, AT2G16890, AT2G16953, AT2G17033, AT2G17070, AT2G17210, AT2G17442, AT2G17500, AT2G17670, AT2G17680, AT2G17850, AT2G18100, AT2G18360, AT2G18400,
AT2G18570, AT2G18690, AT2G18850, AT2G19050, AT2G19180, AT2G19530, AT2G19920, AT2G20010, AT2G20050, AT2G20080, AT2G20390, AT2G20780, AT2G20820, AT2G20830, AT2G20920, AT2G21120, AT2G21210, AT2G21350, AT2G21860, AT2G21930, AT2G22650, AT2G22730, AT2G22790, AT2G22930, AT2G23148,
AT2G23230, AT2G23370, AT2G23400, AT2G23540, AT2G23790, AT2G23890, AT2G24280, AT2G24560, AT2G24645, AT2G24650, AT2G24700, AT2G25130, AT2G25200, AT2G25220, AT2G25297, AT2G25310, AT2G25320, AT2G25530, AT2G25610, AT2G25737, AT2G25800, AT2G25905, AT2G26110, AT2G26500, AT2G26610,
AT2G26690, AT2G26800, AT2G26850, AT2G27060, AT2G27130, AT2G27330, AT2G27385, AT2G27420, AT2G27430, AT2G27480, AT2G27670, AT2G27740, AT2G27770, AT2G28050, AT2G28310, AT2G28360, AT2G28430, AT2G28480, AT2G28815, AT2G29070, AT2G29180, AT2G29220, AT2G29250, AT2G29670, AT2G29790,
AT2G29870, AT2G30020, AT2G30120, AT2G30160, AT2G30220, AT2G30300, AT2G30350, AT2G30460, AT2G30680, AT2G30780, AT2G30890, AT2G31240, AT2G31390, AT2G31540, AT2G31560, AT2G31600, AT2G31710, AT2G31790, AT2G31820, AT2G31920, AT2G31981, AT2G32040, AT2G32140, AT2G32500, AT2G32630,
AT2G32650, AT2G32730, AT2G33180, AT2G33260, AT2G33370, AT2G33680, AT2G34000, AT2G34020, AT2G34030, AT2G34150, AT2G34325, AT2G34530, AT2G34540, AT2G34740, AT2G35070, AT2G35260, AT2G35330, AT2G35420, AT2G35658, AT2G36240, AT2G36580, AT2G36700, AT2G36730, AT2G36770, AT2G36780,
AT2G36885, AT2G36895, AT2G37050, AT2G37140, AT2G37160, AT2G37585, AT2G38330, AT2G38430, AT2G38500, AT2G38510, AT2G38680, AT2G38695, AT2G38780, AT2G39210, AT2G39280, AT2G39518, AT2G39530, AT2G39590, AT2G39851, AT2G40165, AT2G40270, AT2G40290, AT2G40316, AT2G40390, AT2G40760,
AT2G40910, AT2G40920, AT2G40980, AT2G41082, AT2G41120, AT2G41170, AT2G41380, AT2G41770, AT2G42065, AT2G42080, AT2G42310, AT2G42460, AT2G42465, AT2G42490, AT2G42520, AT2G42640, AT2G42670, AT2G42710, AT2G42960, AT2G43250, AT2G43320, AT2G43470, AT2G43600, AT2G43690, AT2G43720,
AT2G44065, AT2G44140, AT2G44230, AT2G44260, AT2G44420, AT2G44510, AT2G44760, AT2G45030, AT2G45250, AT2G45630, AT2G46160, AT2G46220, AT2G46494, AT2G46495, AT2G46520, AT2G46550, AT2G46850, AT2G46915, AT2G47020, AT2G47050, AT2G47245, AT2G47540, AT2G47830, AT2G47960, AT2G48060,
AT2G48090, AT3G01060, AT3G01130, AT3G01240, AT3G01560, AT3G01790, AT3G01850, AT3G02065, AT3G02750, AT3G03240, AT3G03420, AT3G03440, AT3G03590, AT3G03773, AT3G03790, AT3G03960, AT3G04020, AT3G04130, AT3G04300, AT3G04500, AT3G04560, AT3G04854, AT3G05080, AT3G05160, AT3G05190,
AT3G05230, AT3G05260, AT3G05340, AT3G05741, AT3G05810, AT3G05990, AT3G06170, AT3G06310, AT3G06460, AT3G06760, AT3G06770, AT3G06840, AT3G06870, AT3G06880, AT3G06950, AT3G07080, AT3G07140, AT3G07190, AT3G07310, AT3G07510, AT3G07565, AT3G08030, AT3G08660, AT3G08820, AT3G08870,
AT3G09060, AT3G09130, AT3G09570, AT3G10405, AT3G10430, AT3G10780, AT3G10970, AT3G11150, AT3G11160, AT3G11490, AT3G11810, AT3G12350, AT3G12587, AT3G12590, AT3G12880, AT3G13130, AT3G14170, AT3G14490, AT3G14520, AT3G14540, AT3G14920, AT3G15090, AT3G15110, AT3G15140, AT3G15357,
AT3G15358, AT3G15450, AT3G15650, AT3G15710, AT3G15870, AT3G15930, AT3G16010, AT3G16220, AT3G16230, AT3G16370, AT3G16525, AT3G17225, AT3G17227, AT3G17230, AT3G17261, AT3G17370, AT3G17680, AT3G17780, AT3G17900, AT3G18050, AT3G18060, AT3G18120, AT3G18230, AT3G18700, AT3G18960,
AT3G19400, AT3G19440, AT3G19780, AT3G20150, AT3G20230, AT3G20240, AT3G20870, AT3G21140, AT3G21470, AT3G21590, AT3G21690, AT3G22085, AT3G22260, AT3G22436, AT3G22470, AT3G22810, AT3G22970, AT3G23175, AT3G23370, AT3G23600, AT3G24020, AT3G24360, AT3G24840, AT3G24929, AT3G25120,
AT3G25130, AT3G25150, AT3G25290, AT3G25410, AT3G25430, AT3G25470, AT3G25805, AT3G25950, AT3G25970, AT3G26085, AT3G26115, AT3G26130, AT3G26670, AT3G26720, AT3G26730, AT3G26860, AT3G26870, AT3G26890, AT3G27025, AT3G27110, AT3G27180, AT3G27185, AT3G27340, AT3G27495, AT3G27550,
AT3G27610, AT3G27950, AT3G28570, AT3G28600, AT3G28640, AT3G28660, AT3G28750, AT3G28760, AT3G28810, AT3G28820, AT3G28922, AT3G28990, AT3G29110, AT3G29190, AT3G29230, AT3G29410, AT3G29630, AT3G29635, AT3G29680, AT3G30247, AT3G30383, AT3G30385, AT3G30387, AT3G32030, AT3G32400,
AT3G32920, AT3G32930, AT3G42390, AT3G42770, AT3G42850, AT3G42950, AT3G43960, AT3G44326, AT3G44370, AT3G44510, AT3G44703, AT3G44740, AT3G44800, AT3G44830, AT3G44840, AT3G45020, AT3G45030, AT3G45050, AT3G45245, AT3G45275, AT3G45430, AT3G46050, AT3G46390, AT3G46400, AT3G47000,
AT3G47010, AT3G47200, AT3G47370, AT3G47480, AT3G47630, AT3G47670, AT3G47680, AT3G47980, AT3G48200, AT3G48380, AT3G48460, AT3G48770, AT3G48790, AT3G48860, AT3G48950, AT3G49070, AT3G49155, AT3G49160, AT3G49220, AT3G49330, AT3G49340, AT3G49350, AT3G49640, AT3G50130, AT3G50140,
AT3G50190, AT3G50230, AT3G50270, AT3G50370, AT3G50420, AT3G50790, AT3G50940, AT3G51010, AT3G51370, AT3G51440, AT3G51450, AT3G51510, AT3G51640, AT3G51650, AT3G51980, AT3G52050, AT3G52260, AT3G52640, AT3G52760, AT3G52870, AT3G52990, AT3G53170, AT3G53490, AT3G53840, AT3G54040,
AT3G54080, AT3G54290, AT3G54310, AT3G54450, AT3G54510, AT3G54970, AT3G55080, AT3G55160, AT3G55240, AT3G55640, AT3G55665, AT3G55680, AT3G55690, AT3G55820, AT3G55870, AT3G55920, AT3G56050, AT3G56060, AT3G56210, AT3G56330, AT3G56420, AT3G56430, AT3G56750, AT3G56770, AT3G57010,
AT3G57020, AT3G57030, AT3G57070, AT3G57200, AT3G57785, AT3G57850, AT3G57950, AT3G58360, AT3G58400, AT3G58410, AT3G58570, AT3G58760, AT3G59200, AT3G59320, AT3G59950, AT3G60070, AT3G60410, AT3G60790, AT3G60800, AT3G60910, AT3G60920, AT3G60940, AT3G61010, AT3G61490, AT3G61540,
AT3G62180, AT3G62260, AT3G62460, AT3G62580, AT3G62620, AT3G62730, AT3G62920, AT3G62930, AT3G63340, AT3G63510, AT3G66654, AT4G00163, AT4G00234, AT4G00238, AT4G00250, AT4G00350, AT4G00420, AT4G00467, AT4G00651, AT4G00893, AT4G00895, AT4G01000, AT4G01110, AT4G01130, AT4G01330,
AT4G01575, AT4G01810, AT4G01870, AT4G01880, AT4G01935, AT4G01990, AT4G01995, AT4G02370, AT4G02405, AT4G02480, AT4G02930, AT4G03030, AT4G03115, AT4G03360, AT4G03480, AT4G03495, AT4G03620, AT4G03950, AT4G04180, AT4G04370, AT4G04480, AT4G04750, AT4G04760, AT4G04880, AT4G04960,
AT4G05018, AT4G05380, AT4G05400, AT4G05590, AT4G08263, AT4G08280, AT4G08895, AT4G08940, AT4G09035, AT4G09420, AT4G09500, AT4G09750, AT4G09770, AT4G09940, AT4G10260, AT4G10280, AT4G10390, AT4G10470, AT4G10490, AT4G10500, AT4G10750, AT4G10780, AT4G11030, AT4G11120, AT4G11160,
AT4G11385, AT4G11410, AT4G11440, AT4G11690, AT4G11910, AT4G12170, AT4G12240, AT4G12360, AT4G12830, AT4G12980, AT4G13070, AT4G13150, AT4G13190, AT4G13220, AT4G13360, AT4G13400, AT4G13580, AT4G14000, AT4G14050, AT4G14090, AT4G14100, AT4G14104, AT4G14145, AT4G14170, AT4G14225,
AT4G14330, AT4G14390, AT4G14695, AT4G14740, AT4G14820, AT4G15245, AT4G15640, AT4G16080, AT4G16090, AT4G16330, AT4G16410, AT4G16470, AT4G16510, AT4G16540, AT4G16545, AT4G16830, AT4G16920, AT4G16960, AT4G17260, AT4G17360, AT4G17370, AT4G17420, AT4G17470, AT4G17480, AT4G17483,
AT4G17486, AT4G17610, AT4G17620, AT4G17830, AT4G17840, AT4G17940, AT4G18340, AT4G18380, AT4G18460, AT4G18740, AT4G19010, AT4G19045, AT4G19080, AT4G19150, AT4G19160, AT4G19360, AT4G19380, AT4G19460, AT4G19510, AT4G19890, AT4G19975, AT4G20030, AT4G20150, AT4G20200, AT4G20210,
AT4G20230, AT4G20703, AT4G20790, AT4G20820, AT4G20830, AT4G20840, AT4G20930, AT4G21065, AT4G21140, AT4G21170, AT4G21500, AT4G21570, AT4G21580, AT4G21700, AT4G21910, AT4G22030, AT4G22370, AT4G22750, AT4G22830, AT4G22980, AT4G23015, AT4G23340, AT4G23420, AT4G23510, AT4G23620,
AT4G23885, AT4G23895, AT4G23900, AT4G24090, AT4G24160, AT4G24380, AT4G24820, AT4G24910, AT4G25070, AT4G25150, AT4G25250, AT4G25280, AT4G25300, AT4G25390, AT4G25600, AT4G25770, AT4G25835, AT4G26055, AT4G26310, AT4G26580, AT4G26660, AT4G27020, AT4G27340, AT4G27390, AT4G28020,
AT4G28025, AT4G28060, AT4G28290, AT4G28400, AT4G28670, AT4G28755, AT4G28780, AT4G29090, AT4G29120, AT4G29270, AT4G29530, AT4G29620, AT4G29640, AT4G29735, AT4G29890, AT4G30410, AT4G30730, AT4G30750, AT4G30993, AT4G31040, AT4G31210, AT4G31340, AT4G31480, AT4G31615, AT4G31620,
AT4G31640, AT4G31650, AT4G31680, AT4G31690, AT4G31890, AT4G32060, AT4G32130, AT4G32175, AT4G32590, AT4G32780, AT4G32900, AT4G32920, AT4G33070, AT4G33170, AT4G33180, AT4G33440, AT4G33480, AT4G33780, AT4G34180, AT4G34220, AT4G34310, AT4G34400, AT4G34560, AT4G34770, AT4G34840,
AT4G34880, AT4G34950, AT4G34960, AT4G35200, AT4G35210, AT4G35220, AT4G35295, AT4G35660, AT4G35680, AT4G35690, AT4G35710, AT4G35870, AT4G35987, AT4G36140, AT4G36150, AT4G36210, AT4G36770, AT4G37230, AT4G37500, AT4G37550, AT4G38020, AT4G38060, AT4G38092, AT4G38100, AT4G38350,
AT4G38730, AT4G38840, AT4G39560, AT4G39760, AT4G39880, AT4G40045, AT5G01320, AT5G01790, AT5G01860, AT5G02160, AT5G02240, AT5G02510, AT5G02680, AT5G02720, AT5G02740, AT5G02860, AT5G02980, AT5G02995, AT5G03000, AT5G03140, AT5G03204, AT5G03495, AT5G03553, AT5G03560, AT5G03590,
AT5G03900, AT5G04600, AT5G04680, AT5G04690, AT5G04710, AT5G04750, AT5G04920, AT5G04970, AT5G04980, AT5G05300, AT5G05310, AT5G05320, AT5G05420, AT5G06220, AT5G06260, AT5G06480, AT5G06580, AT5G06890, AT5G06990, AT5G07150, AT5G07340, AT5G07360, AT5G07890, AT5G07950, AT5G07960,
AT5G08270, AT5G08305, AT5G09290, AT5G09300, AT5G09510, AT5G09720, AT5G09760, AT5G09840, AT5G09995, AT5G10190, AT5G10540, AT5G10620, AT5G10690, AT5G10820, AT5G10970, AT5G11000, AT5G11020, AT5G11280, AT5G11330, AT5G11360, AT5G11410, AT5G11490, AT5G11560, AT5G11650, AT5G11750,
AT5G11840, AT5G12890, AT5G13100, AT5G13210, AT5G13400, AT5G13520, AT5G13880, AT5G13940, AT5G14030, AT5G14285, AT5G14580, AT5G14860, AT5G14980, AT5G15220, AT5G15320, AT5G15390, AT5G16140, AT5G16250, AT5G16340, AT5G16380, AT5G16410, AT5G16930, AT5G17010, AT5G17040, AT5G17140,
AT5G17280, AT5G17350, AT5G17380, AT5G17523, AT5G17600, AT5G17630, AT5G17660, AT5G17670, AT5G17680, AT5G17730, AT5G17750, AT5G17850, AT5G17970, AT5G18210, AT5G18350, AT5G18360, AT5G18475, AT5G18720, AT5G18800, AT5G19030, AT5G19050, AT5G19060, AT5G19390, AT5G19420, AT5G19540,
AT5G19590, AT5G19730, AT5G19830, AT5G19860, AT5G19870, AT5G20090, AT5G20110, AT5G20130, AT5G20190, AT5G20500, AT5G20660, AT5G20740, AT5G21060, AT5G21950, AT5G22140, AT5G22180, AT5G22340, AT5G22400, AT5G22450, AT5G22460, AT5G22555, AT5G22799, AT5G22860, AT5G23360, AT5G23370,
AT5G23750, AT5G24000, AT5G24100, AT5G24165, AT5G24240, AT5G24352, AT5G24390, AT5G24680, AT5G24760, AT5G25040, AT5G25570, AT5G25630, AT5G25770, AT5G26010, AT5G26200, AT5G26250, AT5G26280, AT5G26360, AT5G26710, AT5G26800, AT5G27280, AT5G27370, AT5G27410, AT5G27820, AT5G27880,
AT5G28237, AT5G28350, AT5G28450, AT5G28750, AT5G28830, AT5G32470, AT5G33280, AT5G34881, AT5G34882, AT5G34883, AT5G34885, AT5G34887, AT5G34905, AT5G35050, AT5G35730, AT5G35945, AT5G35960, AT5G36130, AT5G36300, AT5G36710, AT5G36800, AT5G37165, AT5G37570, AT5G37690, AT5G37950,
AT5G37970, AT5G37990, AT5G38100, AT5G38220, AT5G38260, AT5G38290, AT5G38340, AT5G38344, AT5G38360, AT5G38680, AT5G38750, AT5G38780, AT5G38900, AT5G39020, AT5G39080, AT5G39090, AT5G39220, AT5G39850, AT5G39870, AT5G39900, AT5G39920, AT5G39960, AT5G40030, AT5G40060, AT5G40070,
AT5G40090, AT5G40100, AT5G40400, AT5G40470, AT5G40600, AT5G40640, AT5G40670, AT5G41110, AT5G41120, AT5G41170, AT5G41180, AT5G41650, AT5G41740, AT5G41760, AT5G41960, AT5G42090, AT5G42120, AT5G42150, AT5G42250, AT5G42567, AT5G42570, AT5G42670, AT5G42680, AT5G42950, AT5G42957,
AT5G43000, AT5G43020, AT5G43260, AT5G43390, AT5G43400, AT5G43460, AT5G43790, AT5G43830, AT5G44000, AT5G44345, AT5G44350, AT5G44360, AT5G44380, AT5G44390, AT5G44400, AT5G44410, AT5G44440, AT5G44450, AT5G44540, AT5G44570, AT5G44590, AT5G44600, AT5G44630, AT5G44820, AT5G44860,
AT5G45030, AT5G45220, AT5G45320, AT5G45660, AT5G45790, AT5G45840, AT5G46100, AT5G46160, AT5G46220, AT5G46270, AT5G46490, AT5G46530, AT5G46920, AT5G47420, AT5G47435, AT5G47460, AT5G47620, AT5G47890, AT5G47970, AT5G47980, AT5G48270, AT5G48310, AT5G48360, AT5G48370, AT5G48440,
AT5G48470, AT5G48660, AT5G48740, AT5G48780, AT5G49000, AT5G49040, AT5G49170, AT5G49350, AT5G49840, AT5G49960, AT5G49990, AT5G50010, AT5G50030, AT5G50050, AT5G50070, AT5G50340, AT5G50760, AT5G51010, AT5G51080, AT5G51150, AT5G51220, AT5G51260, AT5G51440, AT5G51610, AT5G51770,
AT5G51795, AT5G51920, AT5G51930, AT5G51950, AT5G52030, AT5G52050, AT5G52370, AT5G52480, AT5G52540, AT5G52655, AT5G52720, AT5G52930, AT5G53070, AT5G53140, AT5G53230, AT5G53486, AT5G53570, AT5G53650, AT5G53820, AT5G53960, AT5G53990, AT5G54010, AT5G54165, AT5G54300, AT5G54360,
AT5G54530, AT5G54660, AT5G54700, AT5G55050, AT5G55135, AT5G55180, AT5G55270, AT5G55520, AT5G55830, AT5G56050, AT5G56070, AT5G56220, AT5G56260, AT5G56980, AT5G57080, AT5G57120, AT5G57250, AT5G57565, AT5G57815, AT5G58370, AT5G58410, AT5G58540, AT5G58620, AT5G58640, AT5G58784,
AT5G58790, AT5G58990, AT5G59410, AT5G59670, AT5G59850, AT5G59865, AT5G59900, AT5G60050, AT5G60160, AT5G60335, AT5G60400, AT5G60460, AT5G60590, AT5G60730, AT5G61290, AT5G61340, AT5G61350, AT5G61510, AT5G61530, AT5G61550, AT5G61570, AT5G61630, AT5G61820, AT5G62300, AT5G62550,
AT5G62710, AT5G62840, AT5G62950, AT5G62960, AT5G63135, AT5G63290, AT5G63300, AT5G63390, AT5G63440, AT5G63460, AT5G63480, AT5G63620, AT5G63630, AT5G63710, AT5G63830, AT5G63930, AT5G64090, AT5G64150, AT5G64220, AT5G64600, AT5G64640, AT5G64710, AT5G65000, AT5G65180, AT5G65205,
AT5G65290, AT5G65400, AT5G65490, AT5G65550, AT5G65687, AT5G65760, AT5G66005, AT5G66080, AT5G66220, AT5G66230, AT5G66420, AT5G66480, AT5G66520, AT5G66560, AT5G66631, AT5G66650, AT5G66780, AT5G66950, AT5G67200, AT5G67290, AT5G67510, AT5MAT, ATA20, ATA27, ATATH8,
ATERDJ2A, ATERDJ2B, ATERDJ3A, ATG12A, ATG18C, ATG6, ATHSP22.0, ATL4H, AtMg00280, AtMg00490, ATOEP16-4, atp1, atp8, atpH, ATPK7, ATR1, ATS9, ATSTE24, ATTPS6, AtVEX1, ATWHY2, AUL1, AVA-P1, AVA-P2, AVA-P4,
BAG7, BAN, BASS2, BAT5, BCA3, BCA4, BCA6, BCAT-1, BCAT7, BCE2, BDG1, BES1, BETA-OHASE 1, BETA-OHASE 2, BGAL17, BGL2, BGLU17, BGLU19, BGLU21, BGLU22, BGLU24, BGLU25, BGLU29, BGLU31, BGLU33,
BGLU42, BGLU43, BGLU44, BIP2, BIP3, BOR5, BPS3, BRIZ2, BSK6, BT3, BUG22, BZO1, C/VIF2, CAB2, CAD1, CAF1, CAF2, CALS5, Cand2, Cand3, Cand6, Cand7, Cand8, CAT6, CAT7,
CAT9, CAX1, CB5-B, CBP60G, CCOAMT, ccsA, CDI, CDPK6, CDS4, cemA, CES101, CHIL, CHX15, CHX18, CHX19, CHX20, cICDH, CID7, CIP4, CIPK23, CKS, CLE2, CLH1, CLL1, CLO4,
CLPB2, CLPX, CLT3, CM2, CML41, CML42, CNGC18, CNI1, COAB, COX17, cox2, CP1, CPISCA, CPR5, cPT5, CRCK2, CRK12, CRK19, CRK34, CRK38, CRK41, CRK42, CRK5, CRK6, CRT1a,
CRT1b, CRT3, CRTISO, CSD3, CST, CTF2A, CUL4, CYL1, CYN, CYP5, CYP705A22, CYP705A25, CYP705A27, CYP705A30, CYP706A1, CYP706A2, CYP706A4, CYP706A6, CYP707A1, CYP707A2, CYP707A3, CYP708A2, CYP708A3, CYP709B2, CYP711A1,
CYP716A2, CYP718, CYP71B10, CYP71B11, CYP71B12, CYP71B13, CYP71B14, CYP71B19, CYP71B2, CYP71B20, CYP71B22, CYP71B23, CYP71B24, CYP71B25, CYP71B26, CYP71B3, CYP71B31, CYP71B34, CYP71B36, CYP71B37, CYP71B38, CYP71B4, CYP71B5, CYP71B6, CYP71B7,
CYP724A1, CYP72A15, CYP76C1, CYP76C4, CYP76C6, CYP76G1, CYP77A4, CYP77A6, CYP78A10, CYP78A5, CYP78A6, CYP79B2, CYP79B3, CYP79C2, CYP79F1, CYP79F2, CYP81D1, CYP81D11, CYP81D3, CYP81D4, CYP81K1, CYP82C2, CYP82C4, CYP82G1, CYP83B1,
CYP86B1, CYP86C3, CYP87A2, CYP89A9, CYP90D1, CYP94B1, CYP94D1, CYP94D2, CYP96A11, CYP96A13, CYP96A8, CYP98A9, CYSD1, CYSD2, CYTC6A, DAC, DAR2, DCI1, DELTA-OAT, DER1, DES1, DGAT2, DGD1, DGD2, DGS1,
DHNAT1, DHNAT2, DI21, DJ1A, DMP1, DOGT1, DPE2, DPL1, DPMS2, DRB3, DRP3B, DSPTP1, DTA4, DTX1, DTX35, DUR3, DXPS3, E1 ALPHA, EBF2, EBS1, EC1.5, EDA24, EDS5, EIF2, EIR1,
ELIP1, ELIP2, EMB1025, emb1067, emb1273, emb1417, EMB1586, emb1688, EMB175, EMB1923, emb1974, EMB2001, emb2076, emb2171, emb2410, EMB2654, EMB2745, EMB2759, EMB2766, EMB2785, EMB2794, EMB2804, EMB3131, EMB976, ENGase85B,
ER, ERD2, ERMO2, ESP, ETFBETA, ETFQO, EXL2, EXL4, EXL6, EXO70A1, EXPB1, FAC1, FAD3, FAD5, FAMT, FAP2, FAR4, FAR7, FAR8, FBA4, FBA7, FBL17, FH4, FHIT, FIM1,
FIP1, FKBP15-1, FKBP15-2, FKD1, FLA1, FLA3, FLA5, FLA8, FLD, FMN/FHY, FMO GS-OX3, FMO1, FOLB1, FRI, FUC95A, FUM2, FXG1, G3Pp2, G3Pp3, G3Pp4, G3Pp5, GA2OX6, GA2OX7, GA3, GA3OX2,
GA3OX4, GAD4, GAMMA CAL2, GAPCP-1, GAPCP-2, GAS41, GATL10, GATL4, GATL7, GAUT13, GAUT14, GCD1, GCP1, GDH3, GDPD2, GDPD5, GDU4, GEK1, GEX1, GFA2, GGPS2, GGPS4, GGPS6, GLDH, GLIP1,
GLIP2, GLIP4, GLX1, GLX2-1, GLX2-5, GONST4, GPAT4, GPP1, GPX3, GPX5, GRP19, GS1, GSL11, GSTF3, GSTF4, GSTF6, GSTF7, GSTU25, GT72B1, GTG2, GulLO6, GUT2, HA3, HA5, HAB1,
HAI1, HAI2, HAOX2, HBP1, HCF152, HCF153, HCS2, HEXO1, HKL1, HLL, HMGA, HMGB3, HOS3-1, HPR3, HR2, HR4, HRB1, HS1, HSD1, HSD2, HSD3, HSP21, HSP23.6-MITO, HSP60, HSP60-3A,
HSP70, Hsp70-2, Hsp70b, Hsp89.1, HST, HVA22E, HVA22G, HXK2, HYP1, IAR3, IAR4, IBR1, ICDH, ICME-LIKE1, IDH-III, IDH-VI, IDH1, IDH2, IKU2, ILA, ILL1, ILL2, ILL3, ILL5, ILL6,
ILR1, INDH, IPMI2, IRE1A, IRT1, IRT3, ISU3, JAC1, JAZ5, JAZ6, KAC2, KAT2, KAT3, KAT5, KCO3, KCO5, KCR1, KCS12, KCS18, KCS19, KCS21, KCS3, KCS5, KCS7, KCS8,
KEA5, KLCR2, KMS1, KMS2, KOB1, KPHMT1, KUF1, KUP3, LACS2, LACS6, LAF3, LARP1b, LARP1c, LCB1, LCB2, LCBK2, LDL1, LEA3, LecRK-I.9, LHCB2.3, LIP1, LOG1, LOG3, LOG9, LPAT3,
LpxA, LpxB, LpxC1, LpxC3, LpxC4, LpxC5, LpxD1, LpxD2, LTL1, LYK2, LYK3, LYK4, LysoPL2, MAG2, MAP1A, MAP65-8, MAP70-2, MAPKKK21, MAPKKK5, MAPR3, MAPR4, MBD1, MCC1, MDO1, MEE20,
MEE23, MEE34, MEE45, MEE66, MEE67, MEF1, MEF22, MEK1, MES5, MGD1, MGDC, MGE1, MGP4, MGT4, MGT7, MGT9, MIA40, MKK3, MKK6, MLO13, MLO2, MLO7, MLP28, MLP31, MLP423,
mMDH2, MOB1-like, MORF1, MORF3, MORF6, MOT1, MRB1, MRH1, MRH2, MRL7-L, MRLK, MSBP1, MSRB3, MSRB5, MSRB7, MSRB8, MSRB9, MSS3, mtACP2, mtACP3, MTPA1, MTPA2, MTSSB, MUM4, MVP1,
NADK1, NAI2, NAKR1, NAT12, NCED2, NCED3, NCED5, NCED6, NCED9, NCLPP7, NCS1, ND1, ND2, NDB4, ndhB, NdhL, NDL2, NDPK3, NEF1, NFD1, NFD2, NFD3, NFD5, NFS1, NFU5,
NHD1, NHX4, NHX8, NIA1, NIK3, NIP2, NIP4;2, nMAT1, NPGR1, NPR3, NPR4, NPSN13, NRAMP1, NRAMP6, NRPA2, NRPC2, NRS/ER, NRT1.7, NSH3, NTMC2T6.1, NTRA, NTT1, NUDT10, NUDT11, NUDT2,
NUDT4, OASA2, OBE1, OCP3, OCT3, OEP7, OFP15, OPCL1, ORG4, OSB1, OTLD1, OWL1, PAA2, PAB1, PAB2, PAB7, PANB2, PAP1, PAP14, PAP24, PAP27, PAPP2C, PAR1, PAR2, PARVUS,
PBF1, PBL1, PCS2, PDC2, PDC3, PDE135, pde194, PDIL1-1, PDIL1-3, PDIL1-4, PDIL1-5, PDIL1-6, PDIL2-2, PDIL2-3, PDIL5-1, PDIL5-2, PEN2, PERK15, petG, petL, petN, PEX6, PGL1, PGLCT, PGM2,
PGN, PGRL1B, PHB1, PHB2, PHB5, PHB7, Phox3, PHR1, PHT1;6, PHT3;1, PHT3;2, PHT4;2, PHT4;3, PHT4;5, PHYA, PHYC, PHYLLO, PI4K GAMMA 4, PID2, PIMT1, PIN1AT, PIN8, PIRL9, PKT3, PKT4,
PLA2A, PLC8, PLL1, PLMT, PLP1, PLP5, PMEI2, PMI1, PMT5, PMT6, PNC1, PnsB3, PnsB4, PP2-A3, PP2-A5, PP2-A7, PP2-B11, PP2-B13, PP2-B14, PP2-B15, PP2-B4, PP2CG1, PPR596, PPT2, PRA1.G2,
PRA8, PRMT7, PRORP2, PRORP3, PSAD-2, psaI, psaJ, psbI, psbK, psbL, psbM, psbT, PSBTN, PSBX, PSBY, psbZ, PSK1, PSL4, PTAC13, PTAC14, PTAC18, PUB17, PUB19, PUM15, PUP1,
PUP11, PUP15, PUP18, PUP3, PYD2, PYD4, PYK10, QC, RABA5E, RAPTOR1, RBL10, RBL5, RBP47A, RBP47C, RBP47C', RCP1, RDH2, RECA1, RECA2, RECA3, RFO1, RGXT1, RGXT2, RGXT3, RHC1A,
RHM1, RHM3, RHS13, RIC4, RIC7, RK1, RK2, RK3, RKF2, RLM1, RLM3, RNL, ROPGEF9, ROT3, ROXY2, RPD1, RPF1, RPI2, RPL3P, RPP4, RPS10, RPS13A, RPS14, RPS15, RPS15A,
rps15ab, RPS15AD, rps15ae, RPS19, RPS2, RPSAb, RPT3, RR1, RR10, RR19, RR22, RR24, RRP41L, RST1, RTL2, RUG1, RUG2, RUG3, RUS5, RUS6, RWA3, RXF26, RXW8, SAC9, SAG101,
SAG12, SAG13, SAG18, SAG21, SAL2, SAUR24, SAUR26, SAUR28, SBP2, SCP2, scpl14, scpl16, scpl17, SCPL45, scpl50, SCY2, SDE5, SDF2, SDG40, SDH7, SECA2, SECE1, SEH1H, SELT, SEOa,
SEP2, SERAT2;2, SERAT3;2, SERK1, SERK4, SERK5, SETH3, SFH12, SFP2, SGB1, SHM2, SHM6, SHM7, SHW1, SIP1;2, SK13, SKdZeta, SKIP3, SKIP6, SLAH2, SLO2, SNC4, SNX1, SOBER1, SOX,
SPA4, SPDS1, SPHK1, SPP2, SPT1, SR, SR45a, SRF3, SRF5, SSL3, SSL4, ST2A, STP14, STP2, STP9, STR18, STT3A, SULTR1;2, SULTR1;3, SULTR2;1, SULTR3;2, SULTR3;5, SULTR4;2, SUS2, SUS3,
SUS5, SUS6, SVL3, SVL4, SVL5, SWEET1, SWEET10, SWEET11, SWEET16, SWEET17, SYTC, TAO1, TBL12, TBL13, TBL18, TBL19, TBL20, TBL33, TBL41, TBL5, TBL8, TCH3, TCH4, TET2, THY-2,
Tic20-I, Tic22-III, TIM10, TIM13, TIM8, TIN1, TIP1;3, TIR, TKPR2, TLP1, TLP10, TLP11, TLP2, TLP6, TLP7, TLP9, TO1, TO2, TOC120, TOC132, TOC75-I, TOC75-IV, Toc90, TOM22-I, TOM22-V,
TOM40, TOPII, TOR1, TPPI, TPPJ, TPS03, TPS04, TPS1, TPS10, TPS12, TPS13, TPS21, TPS5, TPS8, TRANS11, TRM31, TRX2, TS1, TSBtype2, TSC10A, TSC10B, TT12, UAH, UBC35, UCN,
UCP2, UF3GT, UFD1, UGT71B5, UGT71B6, UGT71B8, UGT71C2, UGT72B3, UGT72E1, UGT73B1, UGT73B3, UGT73B4, UGT73B5, UGT73C1, UGT73C2, UGT73C6, UGT73C7, UGT74D1, UGT74E2, UGT74F1, UGT75B1, UGT75B2, UGT76B1, UGT78D1, UGT78D2,
UGT84B1, UGT84B2, UGT85A5, UMAMIT1, UMAMIT13, UMAMIT14, UMAMIT15, UMAMIT19, UMAMIT22, UMAMIT27, UMAMIT3, UMAMIT31, UMAMIT33, UMAMIT34, UMAMIT4, UMAMIT43-psi, UMAMIT46, UMAMIT47, UMAMIT6, UMAMIT8, UMAMIT9, UNE18, UNE5, UNG, UPS3,
USP, UTR1, UTR6, VDAC5, VFB1, VHA-C3, VIP2, VPS26A, VPS26B, VSP1, VSP2, VSR5, WAKL1, WAKL5, WCRKC1, WCRKC2, WRKY19, WRR4, XBAT31, XCP2, XERICO, XGD1, XID, XK-2, XTH10,
XTH32, XYL4, YLS2, YLS7, YSL4, YSL6, YUC10, YUC4, ZEU1, ZF14, ZFP4, ZIP10, ZIP11, ZIP3, ZIP5, ZIP7

Genes annotated directly: located in, IEA (88):
AT5G56940, GTE3, AT1G25083, AT5G57890, AT2G35130, AT4G35130, EMB3141, AT3G17800, ARGAH2, AT2G44020, PDE337, VAD1, HIT3, AT5G16730, AT1G75125, AT1G11360, AT1G52590, AT3G02930, D27, AT4G08330, BAM1, AT4G37380, AT4G01020, MES12, DFB,
PUM6, BPS1, AT1G30680, FLN1, AT3G02060, AT3G29310, AT4G14450, MCD1, AT3G49725, GLY1, UKL5, AT5G62650, AT1G24909, ENA, AT5G22090, AT1G14580, AT3G14330, CIA2, UKL3, AT3G60930, AT1G02060, ERD7, AT4G30825, AT5G52850, AT5G06430,
BSM, IDD5, AT1G58050, AT5G50100, AT2G24395, VPS54, RbcX1, MES15, AT3G19800, IDD4, DEG6, PHOS34, AT4G31050, DLAH, AT5G10370, PGR3, AT1G17790, AT1G25155, DOT4, RARE1, AT1G65010, MES13, AT1G69350, SRG3, AT2G06025,
BIR6, UKL4, IPT5, AT4G27595, NAGS1, AT5G02830, AT4G11570, MES11, AT5G06130, AT1G58060, MES14, FLN2, NUDT21

Genes annotated directly: located in, IEA; ISM (132):
AAE16, ACP5, AK-LYS1, AK3, ALD1, ALDH10A8, AOC3, APL2, APL3, APL4, ASB1, ASP3, AT1G16740, AT1G17850, AT1G22170, AT1G29070, AT1G32580, AT1G47578, AT1G71460, AT1G72810, AT1G74350, AT1G76050, AT1G78010, AT1G79080, AT2G18940,
AT2G21380, AT2G29260, AT2G30100, AT2G34590, AT2G35390, AT2G39270, AT2G42920, AT2G44530, AT3G02610, AT3G02620, AT3G03980, AT3G04760, AT3G05410, AT3G06200, AT3G07670, AT3G12020, AT3G12370, AT3G14510, AT3G20930, AT3G22150, AT3G25810, AT3G26630, AT3G44020, AT3G46870, AT3G59890,
AT4G00600, AT4G13050, AT4G14190, AT4G18975, AT4G19440, AT4G21770, AT4G35985, AT4G37510, AT5G06670, AT5G08415, AT5G13770, AT5G16230, AT5G16240, AT5G17840, AT5G19210, AT5G26600, AT5G34930, AT5G36790, AT5G48730, AT5G60370, CARAB-AK-LYS, CCD7, CGLD27, CLC-E, CM3,
CRR21, CRR42, DHDPS1, DPD1, EDS16, EMB2261, EMB2453, EMB506, EX1, EX2, FaTA, FATB, FD4, HEMA2, HEMA3, hemb2, hemf2, HISN5B, HISN6B, HPA1, ICS2, IGPD, INVH, IPT1, IPT3,
IPT6, IPT8, LOH1, LPD1, matK, MRL7, NAGS2, NUDT22, NUDT24, OMR1, OSB4, OTP70, OTP82, PFC1, PHT4;1, PRS2, PRS3, PSBW, PTAC9, PUM7, PUM8, RP2, RPF3, RPL12-B, RPL12-C,
rpl32, rps12, rps12-A, rps16, SCA3, TPS02, TPS14

Genes annotated directly: is active in, IBA (27):
APX2, AT2G31150, AT1G79220, AT1G62085, AT1G61990, EGY3, AT1G61960, AT1G62010, AT3G02420, AT5G62440, AT1G21150, NUDX25, AT5G06811, AT1G61970, AT1G17960, AT5G64950, AT1G62190, AT4G19650, AT3G46950, NADP-ME1, AT5G45113, AT1G74120, ftsh4, SHOT1, AT3G46610,
AT5G06810, AT1G61980

Genes annotated directly: is active in, IBA | located in, ISM (11):
- AT1G62490 (Mitochondrial transcription termination factor family protein)
- AT3G48620 (Outer membrane OMP85 family protein)
- AT3G08630 (alphavirus core family protein (DUF3411))
- AT5G03406 (Class II aaRS and biotin synthetases superfamily protein)
- PQL3 (PsbQ-like 3)
- NADP-ME3 (NADP-malic enzyme 3)
- AT5G23930 (Mitochondrial transcription termination factor family protein)
- AT2G22890 (Kua-ubiquitin conjugating enzyme hybrid localization domain-containing protein)
- AT1G56380 (Mitochondrial transcription termination factor family protein)
- CRS1 (maize chloroplast splicing factor-like protein)
- AT5G07900 (Mitochondrial transcription termination factor family protein)

Genes annotated directly: is active in, IBA | located in, IEA; ISM (6):
- AT3G60210 (GroES-like family protein)
- AT4G29750 (CRS1 / YhbY (CRM) domain-containing protein)
- AT5G39980 (Tetratricopeptide repeat (TPR)-like superfamily protein)
- CCD8 (carotenoid cleavage dioxygenase 8)
- PSRP3/2 (Ribosomal protein PSRP-3/Ycf65)
- SPS1 (solanesyl diphosphate synthase 1)

Genes annotated directly: is active in, IBA | located in, IEA (4):
AT3G61680 CT-BMY AT2G31690 RAP

Shown not to apply (14):
- APK2B (protein kinase 2B): located in, IDA PMID:21219905
- LON1 (lon protease 1): located in, IDA PMID:17478548
- VDAC3 : located in, IDA PMID:19326079
- PEN3 : located in, IDA PMID:16473969
- Kin3 (Protein kinase superfamily protein): located in, IDA PMID:21219905
- VDAC1 : located in, IDA PMID:19326079
- AT1G77750 (Ribosomal protein S13/S18 family): located in, IDA PMID:11971146
- ISU1 (SufE/NifU family protein): located in, IDA PMID:15792798
- APK2A (protein kinase 2A): located in, IDA PMID:21219905
- ISU3 : located in, IDA PMID:15792798
- ISU2 (ISCU-like 2): located in, IDA PMID:15792798
- KCO6 (Ca2+ activated outward rectifying K+ channel 6)
- CST : located in, IDA PMID:21219905
- VDAC2 (voltage dependent anion channel 2)

Complexes and other annotated entities (2):
- WHY3 complex: located in, IDA PMID:15967440
- WHY1 complex: located in, IDA PMID:15967440

Further genes annotated to more specific terms (232):
TPX2, MKK4, MSL3, VAB2, AAC2, CAT1, AT3G27100, CNBT1, AT4G20190, AT1G74140, AT1G60690, OCT4, MDAR4, Plsp2A, DUF5, TPR7, PAP9, AT3G45450, LACS8, RPL10B, AT3G63540, AT1G33120, RUS2, AT4G19390, LPP3,
AT3G25960, AT3G09490, ndhG, ATMDAR2, AT3G02900, PGY2, AT1G64150, GAMMA-TIP, AT5G08690, AT5G56350, AT5G46390, AKR2B, CLC2, AT5G11250, AT3G57990, AT3G10840, AT3G13070, TUA4, PLDALPHA2, GSR2, AT4G38930, ATNTH1, AT3G13930, VDAC2, HSP60-2,
ACT8, cPT6, AT1G73655, AT2G41130, AT2G11910, AT3G26580, LAP1, AT4G17740, ACA3, CcdA, ftsh3, TUB4, DMS11, AT5G59400, PLAT1, HTB9, AT2G34250, AT3G09860, ADS1, DEG11, AT5G44660, CPT, GRF7, GRF9, AT1G45170,
RD20, iqd32, AT5G05520, PTM, IM, ftsh10, ACA6, GH3.9, SEP1, NHD2, ETG1, TAG1, AT5G39410, NYE1, PGPS2, AT5G38510, CUL2, AT1G09390, RUS1, RPN12a, AT3G43910, AT2G36835, AT2G37930, KAC1, AT4G13130,
Hsp81.4, CB5-A, PMH1, ACA5, AT1G29310, AT1G64680, AT3G15640, NIP1, YLMG2, GRF5, PBRP, AT2G26240, COR314-TM2, PGK, AT1G67300, AT3G04050, AT1G42430, AT2G37230, AT1G27695, AT3G03920, AT5G51540, AT2G25625, CRL, AT5G43530, PDV1,
ABA4, GRF10, ATOEP16-2, PHR2, AT3G55650, TSPO, AT1G07120, ACT7, RbcX2, ARP, ACA2, ACT11, MGD2, LP1, PDV2, AT2G21160, AT3G49720, PDE149, AT3G11070, DiT2.2, AT5G63680, AT3G02450, ACA8, AAC3, AT2G31040,
AT3G57680, SAMC2, AT2G34910, AT2G34050, AT3G02360, CHX23, RER1, AT1G50740, AT4G00030, ERD4, AT2G47970, AT1G67120, CDC48, AT3G20510, AT4G19830, AT1G26130, AT1G20816, AT2G45180, PMH2, ZIP6, AT1G76405, FYD, AT1G04570, RSH4, GRF8,
AT4G12490, AT1G43920, TIL, AT1G76370, AT4G35840, AT3G28220, SOS1, AT5G19760, AT1G29670, AT3G60590, AT1G68660, HSP101, AT4G10790, AT5G18180, ATI1, AT2G47250, HOL3, AT2G45870, AT2G01220, SMO2-1, AT4G15810, psbJ, NDT1, HDA6, PIP1A,
AT4G26390, SULTR4;1, CB5-E, ACT12, psbN, AT2G37400, DL1, AT5G07760, AT5G52410, AT3G56010, AT1G74130, AT3G23840, DELTA-TIP, SHM1, AT5G64430, NTRB, TUB5, NPL41, NTH2, PRIN2, KCO6, AT3G22620, AT5G08570, AT2G33280, CLT1,
EARLI1, CCD1, COX6B, HTB4, HPL1, TPP, AT1G44000
